HP_THORACIC_AORTA_CALCIFICATION
Homo sapiens, MSigDB 2026.2.Hs, Human Phenotype Ontology

Thoracic aorta calcification. An accumulation of calcium and phosphate in arteries with mineral deposits in the intimal or medial layer of the vessel wall in the thoracic aorta. [https://orcid.org/0000-0002-0736-9199]

Exact source: HP:0004962

Members (6):
- NKX2-5 (NK2 homeobox 5)
- GATA5 (GATA binding protein 5)
- NOTCH1 (notch receptor 1)
- IFIH1 (interferon induced with helicase C domain 1)
- SMAD6 (SMAD family member 6)
- ROBO4 (roundabout guidance receptor 4)
